Set: Choroidal Neovascularization
Species: Homo sapiens
Database: Enrichr library DisGeNET
Set type: genes associated with a disease
Resource: https://www.disgenet.org

Genes (15):
ARMS2, CALR, CFH, COL18A1, EPAS1, FBLN5, HIF1A, HTRA1, KDR, KLF5, PROK1, PRPH2, TLR2, TYR, VEGFA
